Organism: Mus musculus
Source: Gene Ontology annotations
Aspect: cellular component
Evidence codes: IBA biological aspect of ancestor; IEA electronic annotation; ISO sequence orthology

Genes annotated directly (6):
- Gtf3c1: part of, IEA; IBA; ISO
- Gtf3c2: part of, IBA; IEA; ISO
- Gtf3c3: part of, ISO
- Gtf3c4: part of, IEA; IBA; ISO
- Gtf3c5: part of, IEA; IBA; ISO
- Gtf3c6: part of, IBA; IEA; ISO

GO term: transcription factor TFIIIC complex
A heterotrimeric transcription factor complex that is involved in regulating transcription from RNA polymerase III (Pol III) promoters. TFIIIC contains three conserved subunits that associate with the proximal Pol III promoter element, and additional subunits that associate with sequence elements downstream of the promoter and are more diverged among species. It also functions as a boundary element to partition genome content into distinct domains outside Pol III promoter regions.
Identifier: GO:0000127
Parent terms: is a RNA polymerase III transcription regulator complex
